mmu-miR-330-5p
Mus musculus, DIANA-TarBase v9

Targets supported by HITS-CLIP (149):
Picalm, Fam120b, Gtpbp8, Dgkz, Gmeb2, Larp4b, Prpf8, Arhgap10, Pan3, Msn, Qser1, Pum1, Gtpbp1, Erbin, Bcl2l1, Rnf213, Arid1a, Fam98a, Cdk17, Cct3, Gabpb1, Gpbp1, Ktn1, Tnrc6b, Hectd1,
Rpa1, Myh9, Mat2a, Akr1a1, Gpnmb, Fbxw11, Sipa1, Tln1, Huwe1, Pdap1, Gm20431, Kmt2e, Usp31, Grn, Helz2, Ralgapa2, Ppp1r12a, Laptm5, Fli1, Dgkd, Spen, Zmiz2, Syk, Celf2, Noc2l,
Dctn4, Kif2a, Zcchc14, Glul, Rhbdf2, Ssh2, Lrp10, Coxfa4, Cox5a, Ubr4, Stk38, Capg, Casp2, Hmga2, Evi5, Nup98, Ogt, Rnf111, Ahcyl2, Usp24, Pdia6, Mknk2, Polr3e, Bicra, Pdlim5,
9530068E07Rik, Mcm6, Pa2g4, Phc3, Spns1, Ppm1a, Nsd1, Prrc2a, Synrg, Ap2a2, Tnpo1, Ube2e3, Dlg1, Mfhas1, Kif13a, Susd6, Cops2, Prrc2c, Kat6a, Zranb1, Wdfy2, Kmt2d, Trim25, Bptf, Blmh,
Gapvd1, Slc6a6, Pbrm1, Mgat2, Mbnl1, Dync1h1, Dhx58, Klf13, Irf5, Fxr1, Stab1, Wbp2, Dnmt1, Tnfrsf11a, Sdcbp, U2surp, Lrp1, Rab8a, Naa25, B4galt5, Luc7l3, Secisbp2l, Abi1, Gar1, Tmem248,
Nckap1l, Myo1c, Brpf1, Mical2, Galnt7, Csde1, Arid4a, Ints1, Zfp335, Lcor, Itsn1, Aff1, Spata2, Osbpl8, Nptn, Fus, Stk10, 2900026A02Rik, Rbms1, Rptor, Ywhag, Exoc6b, Septin7, Zfp292

Targets supported by HITS-CLIP, qCLASH (1):
Tcf4

Targets supported by qCLASH (1):
Atp5f1b
